Organism: Homo sapiens
Source: Alliance of Genome Resources disease annotations
Evidence codes: IAGP association of genotype and phenotype

Associated genes (1):
- IL17RD (interleukin 17 receptor D): implicated, IAGP

Disease: hypogonadotropic hypogonadism 18 with or without anosmia
A hypogonadotropic hypogonadism that has material basis in heterozygous or homozygous mutation in the IL17RD gene on chromosome 3p14, sometimes in association with mutation in other genes.
Identifier: DOID:0090076
Synonyms: HH18; IL17RD-RELATED CONDITION
Parent terms: is a autosomal dominant disease; is a autosomal recessive disease; is a hypogonadotropic hypogonadism; is a Olfaction Disorders
